Organism: Homo sapiens
Source: Harmonizome dataset CTD Gene-Chemical Interactions
Set type: chemical
Association: gene-chemical associations by manual literature curation
Measurement: association by literature curation

Genes (19):
SLC29A1, CASP9, CXCL8, CASP3, BAX, SLC28A1, CSF1, CSF2, SLC29A2, HMOX1, MYC, ALPI, EDN1, MMP1, TYMP, MTR, IGF1, HIF1A, FASLG

Gene set: Thymidine
A pyrimidine 2'-deoxyribonucleoside having thymine as the nucleobase. (Chemical Entities of Biological Interest Ontology, CHEBI_17748)
Link: http://ctdbase.org/detail.go?type=chem&acc=D013936
